# adenine phosphoribosyltransferase deficiency

Organism: Rattus norvegicus
Source: Rat Genome Database disease ontology annotations
Evidence codes: ISO sequence orthology; ISS sequence or structural similarity

A purine-pyrimidine metaobolic disorder characterized by the formation 2,8-dihydroxyadenine stones and renal failure secondary to intratubular crystalline precipitation and has material basis in homozygous or compound heterozygous mutation in the gene encoding adenine phosphoribosyltransferase (APRT) on chromosome 16q24.

Genes annotated directly (1):
- Aprt (adenine phosphoribosyl transferase): ISO from CTD; ISO from OMIM; ISO from ClinVar PMID:11243733; 1 more

Identifier: DOID:0060350
Synonyms: 2,8-Dihydroxyadenine Urolithiasis; 2,8-Dihydroxyadeninuria; APRTD; APRT Deficiency; APRT-RELATED CONDITION; APRT-RELATED DISORDERS
Parent terms: is a autosomal recessive disease; is a urolithiasis; is a purine-pyrimidine metabolic disorder
